# Kinetochore Assembly

Organism: Homo sapiens
Source: Enrichr library Elsevier Pathway Collection
Set type: genes taking part in a curated pathway
Resource: http://www.transgene.ru/disease-pathways/

Genes (40):
- CENPF (centromere protein F)
- KIF2C (kinesin family member 2C)
- CENPI (centromere protein I)
- CENPO (centromere protein O)
- CENPN (centromere protein N)
- DAXX (death domain associated protein)
- RANGAP1 (Ran GTPase activating protein 1)
- KNL1 (kinetochore scaffold 1)
- CDC20 (cell division cycle 20)
- SPC25 (SPC25 component of NDC80 kinetochore complex)
- CENPB (centromere protein B)
- XPO1 (exportin 1)
- CENPW (centromere protein W)
- CENPL (centromere protein L)
- CENPA (centromere protein A)
- ZW10 (zw10 kinetochore protein)
- ZWINT (ZW10 interacting kinetochore protein)
- NUF2 (NUF2 component of NDC80 kinetochore complex)
- SPC24 (SPC24 component of NDC80 kinetochore complex)
- TTK (TTK protein kinase)
- CENPK (centromere protein K)
- PLK1 (polo like kinase 1)
- CENPH (centromere protein H)
- MAD1L1 (mitotic arrest deficient 1 like 1)
- MAD2L1 (mitotic arrest deficient 2 like 1)
- CDCA8 (cell division cycle associated 8)
- MIS12 (MIS12 kinetochore complex component)
- CENPC (centromere protein C)
- BUB3 (BUB3 mitotic checkpoint protein)
- INCENP (inner centromere protein)
- BUB1B (BUB1 mitotic checkpoint serine/threonine kinase B)
- AURKB (aurora kinase B)
- CENPE (centromere protein E)
- MXD1 (MAX dimerization protein 1)
- CENPT (centromere protein T)
- RANBP1 (RAN binding protein 1)
- OIP5 (Opa interacting protein 5)
- ZWILCH (zwilch kinetochore protein)
- NDC80 (NDC80 kinetochore complex component)
- CENPM (centromere protein M)
